primary cell septum
Candida tropicalis MYA-3404, Gene Ontology annotations

A cell septum that forms following nuclear division.

Identifier: GO:0000936
Parent terms: is a division septum
Aspect: cellular component
Evidence codes: IEA electronic annotation

Genes annotated directly (1):
- CDC14 (phosphoprotein phosphatase): located in, IEA
